microRNA set: inflammatory cell apoptotic process (GO:0006925)
Species: Mus musculus
Database: miEAA, GO Annotations indirect mature

microRNAs (5):
- mmu-miR-125a-5p
- mmu-miR-146a-5p
- mmu-miR-21a-5p
- mmu-miR-23a-3p
- mmu-miR-23b-3p
